GO term: 5-methyltetrahydropteroyltriglutamate-homocysteine S-methyltransferase activity
Species: Candidozyma auris
Database: Gene Ontology annotations
Description: Catalysis of the reaction: 5-methyltetrahydropteroyltri-L-glutamate + L-homocysteine = L-methionine + tetrahydropteroyltri-L-glutamate.
Identifier: GO:0003871
Synonyms: cobalamin-independent methionine synthase activity
Parent terms: is a S-methyltransferase activity
Aspect: molecular function
Evidence codes: IEA electronic annotation

Genes annotated directly (1):
- CJI97_000382: enables, IEA
